Disease: peroxisome biogenesis disorder due to PEX1 defect
Species: Homo sapiens
Database: GenCC gene-disease validity submissions
Identifier: MONDO:0100259

Genes (1):
- PEX1 (peroxisomal biogenesis factor 1): definitive (autosomal recessive, ClinGen) PMID:9398847 PMID:11389485; definitive (autosomal recessive, Natera)
